Gene set: MP0004196 abnormal prenatal growth/weig
Species: Mus musculus
Database: Enrichr library MGI Mammalian Phenotype Level 3
Set type: genes associated with a phenotype

Genes (786):
Aatf, Abca1, Abca12, Abcb7, Acaca, Actb, Acvr1, Acvrl1, Adam10, Adar, Afdn, Aff4, Ago2, AI848100, Aifm1, Akap17b, Akt1, Alas1, Aldh1a2, Alkbh1, Alppl2, Amot, Ankrd11, Ankrd17, Apc,
Hap1, Apex1, Aph1a, Aplp2, Apob, Por, Arhgap1, Arhgap35, Arhgap6, Arid3b, Arnt, Ascl1, Atf2, Atf4, Atm, Atp2c1, Atrx, Axin1, B4galt5, Bard1, Baz1b, Bcar1, Becn1, Birc6, Bld, Bmp2,
Bmp4, Bmp5, Bmp7, Bmp8b, Bmper, Bmpr1a, Bmpr2, Bptf, Braf, Brca1, Brca2, Brd2, Brd4, Brk1, Brwd3, Bub1, C1galt1c1, Cacna1s, Cacnb2, Caprin1, Carm1, Casp8, Cbfa2t2, Ccm2, Ccn2,
Ccne1, Ccnf, Cdc20, Cdc25a, Cdc42, Cdc7, Cdc73, Cdh2, Cdh5, Cdk2, Cdk4, Cdk5r1, Cdkn1a, Cdkn1c, Cdx2, Celf1, Cenpa, Cenpc1, Cert1, Cfl1, Cflar, Chat, Chd2, Chm, Chmp5,
Chrd, Ciapin1, Cited1, Cited2, Cnbp, Col2a1, Col4a1, Col4a2, Commd1, Cops5, Cops8, Coq7, Crebbp, Crtap, Cse1l, Csf2, Csk, Csnk1d, Csnk2b, Ctbp1, Ctbp2, Ctnnb1, Cubn, Cul1, Cul3,
Cul7, Cxcr4, Dab2, Dad1, Dag1, Daxx, Dbf, Dclre1b, Ddx11, DEAR1, Dgat2, Dgkd, Dhcr7, Dicer1, Disp1, Dkc1, Dlg1, Dap3, Dlk1, Dll4, Dlx5, Dlx6, Dnaja3, Dnajb6, Dnajc24,
Dnm1l, Dnm3os, Dnmt3b, Dot1l, Dph1, Dph3, Dppa4, Dsp, Dyrk1a, E2f3, E2f4, E2f7, E4f1, Ecsit, Efnb2, Egfr, Ehmt1, Ehmt2, Eif2s1, Eif4g2, Elavl1, Elf5, Eloa, Elovl4, Elp1,
Enah, Eng, Eno1, Enpp2, Ep300, Epb41l5, Epcam, Ephb4, Epn1, Ercc1, Erg, Eri1, Ern1, Espl1, Esrrb, Esx1, Ets2, Etv2, Etv6, exma, Exoc4, Ext1, Ezh2, Fadd, Fanca,
Fancd2, Fancl, Fbxw7, Fbxw8, Fdft1, Fen1, Fes, Fgf10, Fgf16, Fgf3, Fgf8, Fgf9, Fgfr1, Fgfr2, Fgfrl1, Fgg, Fktn, Fli1, Flnc, Flrt3, Flt4, Fn1, Folr1, Fosl1, Foxa2,
Foxb1, Foxc1, Foxh1, Foxj1, Foxo1, Frs2, Fst, Furin, Fxn, Fzd4, Fzr1, G3bp1, G6pdx, Gab1, Gabpa, Gad1, Gadd45gip1, Gas1, Gata1, Gata3, Gata4, Gata6, Gatad2a, Gbx2, Gclc,
Gcm1, Ghr, Gjb2, Gjb5, Gjc1, Glg1, Gli2, Gli3, Glrx3, Cycs, Gna13, Gnpnat1, Gpc3, Gpx4, Grb10, Grhl2, Grhl3, Grk2, Gtf2ird1, H19, H1f2, Hadha, Hand1, Hand2, Has2,
Hba, Hba-a1, HBB-AR, Hccs, Hdac1, Hdac8, Hells, Hemk2, Hes1, Hey1, Hgs, Hhat, Hhex, Hhip, Hic1, Hif1a, Hipk1, Hira, Hk2, Hlx, Hmgcl, Hnf1b, Hnf4a, Hnrnpd, Hnrnpu,
Hoxa13, Hprt1, Hs3st1, Hs6st1, Hsd17b12, Hsd17b2, Hsd17b7, Hsp90b1, Hspa5, Hspg2, Htr2b, Htt, Hus1, Huwe1, Icmt, Ift57, Ift88, Igf1, Igf2bp1, Igf2r, Ihh, Il11ra1, Il6st, Ilk, Ins1,
Ipmk, Irs1, Isl1, Itga3, Itga5, Itgav, Itgb1, Itgb8, Itpk1, Jag1, Jak2, Jarid2, Jmjd6, Junb, Jup, Kat14, Kat2a, Kcnh2, Kcnq1ot1, Kdr, Kif11, Kif3a, Kif3b, Kif5b, Kitl,
Klf2, Klf8, Kmt2b, KNK, Kras, Krt18, Krt19, Krt8, L11JUS14, L11JUS18, L4JUS25, L4JUS26, L4JUS29, L4JUS30, Lama1, Lama5, Lamc1, Lamtor2, Lats2, Ldb1, Dld, Lgr4, Lhx1, Lias, Lig1,
Lig3, Lig4, Lims1, Tbx1, Lmnb1, Lmo2, Lmo4, Lpar4, Lrp1, Lrp2, Lrp5, Lsr, Mad2l1, Maea, Maml1, Map2k1, Map2k5, Map3k7, Map4k4, Mapk14, Mapk6, Mapk7, Mapk8, Mark2, Mastl,
Max, Mb, Mcm4, Mdfi, Mdm2, Mdm4, Mecom, Med1, Med24, Med31, Mef2c, Meg3, Men1, Meox2, Mesp1, Mesp2, Mest, Met, Hgf, Metap2, Mfn1, Mfn2, Mib1, Mid1, Minute, MIR17-92,
Mitf, Mlst8, Mnt, Mnx1, Mgat1, Mgat2, Morf4l1, Mpi, Mpl, Msgn1, Msx1, Msx2, mt-Rnr2, Mterf3, Mthfd2, Mtor, Mv, Mycn, Myf6, Myh9, Myl1, Myl2, Myl7, Myocd, n-TUtca2,
Naca, Nasp, Nbn, Ncoa3, Ncoa6, Ncor1, Ncstn, Ndufa13, Nedd4, Nfatc2, Nfatc3, Nfe2l1, Nipbl, Nkx2-1, Nkx2-5, Nme1, Nme2, Nodal, Nog, Myc, Arc, Nos3, Notch1, Notch2, Nova1, Npm1,
Nr4a3, Nr5a2, Nrp1, Nsd2, Nsdhl, Numb, Nup133, Nup50, Nup98, Nusap1, Ofd1, Ogt, Olig1, Onecut1, Opa1, Otx2, Ovol2, P4ha1, Pak4, Palb2, Pard3, Parva, Pax6, Paxip1, Pbx1,
Pcyt1a, Pdcd2, Pdgfa, Pdgfra, Pdha1, Pdia3, Pdpk1, Pdpn, Pds5a, Pds5b, Peg10, Pelo, Pex11a, Pex2, Pex5, Phc1, Phgdh, Phlda2, Pik3ca, Pik3cb, Pip5k1c, Pir, Pisd, Pitx2, Pknox1,
Plag1, Plagl1, Plcg1, Plk2, Plk4, Plod3, Plpp3, Pnn, Pnpla6, Pofut1, Poglut1, Polb, Polg, Polr2a, Pou2f1, Ppard, Pparg, Ppp1r8, Ppp2ca, Ppp3r1, Prdm1, Prkar1a, Pkd1, Prl4a1, Prmt3,
Procr, Psen1, Psmd4, Ptch1, Pten, Ptges3, Pth1r, Ptk2, Ptpn11, Ptpn12, Ptpn23, Ptpn9, Ptprb, Ptprj, Pxn, Pygo1, Pygo2, Qki, Rac1, Rad23b, Rad50, Rad51c, Rad51d, Rad54l2, Rad9b,
Raf1, Rangap1, Rapgef2, Rasa1, Rb1, Rbbp6, Rbl1, Rbl2, Rbms1, Rbpj, Rbx1, Rec8, Reck, Rel, Rest, Rev3l, Rictor, Rnaseh1, Ror2, Rpl24, Rpl29, Rps6kb1, Rpsa, Rrn3, Rspo3,
Rtel1, Rtl1, Rttn, Rxra, Rybp, Ryr1, Ryr2, Safb, Sall1, Sall4, Sav1, Sbds, Sc5d, Scn5a, Scrib, Scx, Sec24b, Senp1, Setd2, Sfrp1, Shh, SHMU, Shoc2, Sin3b, Sirt1,
Six1, Ski, Slc17a6, Slc19a1, Slc20a1, Slc25a19, Slc25a26, Slc2a1, Slc31a1, Slc34a2, Slc39a1, Slc39a2, Slc39a4, Slc40a1, Slc7a7, Slc8a1, Smad1, Smad2, Smad4, Smad5, Smarcad1, Smn1, Smo, Smpd3, Smyd1,
Snai1, Snap25, Snx1, Snx13, Socs3, Sod2, Sos1, Sox17, Spint1, Sptbn1, Srf, Srsf10, Ss18, Ssbp3, Ssr1, Stat3, Steep1, Stil, Stk11, Stk3, Stx1a, STXBP3A, Sufu, Sulf2, Supt20,
Surf1, Suv39h1, Suz12, Syna, Tacc3, Taf10, Tal1, Tasp1, Tbp, Tbx20, Tcea1, Tcf7l1, Tcof1, Tead1, Tek, Tenm4, Terc, Tfap2a, Tfap2c, Tfb1m, Tfdp1, Tfpi, Tfrc, Tgfb1, Tgfbr1,
Tgfbr2, Tgif1, Thoc1, Thrb, Tial1, Tjp2, Tln1, Tmed2, Tmod1, Tnip1, Tnks, Tnnt2, Top2b, Tpm1, Tpt1, Traf4, Traip, Trim33, Trim71, Trip11, Trp53, Trpm6, Tsc1, Tsc2, Tsg101,
Tsix, Ttn, Txn2, Txnrd1, Ubc, Ube2l3, Ubp1, Ubr1, Ubr5, Uchl5, Ugcg, Ugdh, Uhrf1, Usp8, Usp9x, Vangl1, Vangl2, Vcam1, Vcan, Vcl, Vezf1, Vhl, Vps26a, Blm, Vps53,
VSD, Wasf2, Wasl, Wnk1, Wnt2, Wnt3, Wnt3a, Wt, Wt1, Xbp1, Xist, Xpa, Xrcc1, Xrcc2, Xrcc4, Xrcc5, Yap1, Ybx1, Ybx3, Ywhaq, Yy1, Zbtb17, Zdhhc15, Zeb1, Zfp110,
Zfp148, Zfp36l1, Zfpm1, Zfr, Zfx, Zic3, Zmiz1, Sp2
